microRNA set: MRPL53
Species: Homo sapiens
Database: miEAA, miRTarBase mature

microRNAs (2):
hsa-miR-17-3p, hsa-miR-92b-3p
